Organism: Homo sapiens
Source: DisGeNET, curated associations
Class: Pathologic Function

Associated genes (15):
- AKT1 (AKT serine/threonine kinase 1): score 0.30; CTD; 1 papers
- AMPD1 (adenosine monophosphate deaminase 1): score 0.30; CTD; 1 papers
- CTNNB1 (catenin beta 1): score 0.30; CTD; 1 papers
- GH1 (growth hormone 1): score 0.30; CTD; 1 papers
- GSK3B (glycogen synthase kinase 3 beta): score 0.30; CTD; 1 papers
- IGF1 (insulin like growth factor 1): score 0.30; CTD; 1 papers
- KCNH2 (potassium voltage-gated channel subfamily H member 2): score 0.30; CTD; 1 papers
- PRKAR1A (protein kinase cAMP-dependent type I regulatory subunit alpha): score 0.30; CTD; 1 papers
- SOD1 (superoxide dismutase 1): score 0.30; CTD; 1 papers
- TNF (tumor necrosis factor): score 0.30; CTD; 1 papers
- TTPA (alpha tocopherol transfer protein): score 0.30; CTD; 1 papers
- CITED2 (Cbp/p300 interacting transactivator with ED-rich tail 2): score 0.30; CTD; 1 papers
- WWTR1 (WW domain containing transcription regulator 1): score 0.30; CTD; 1 papers
- TRIM63 (tripartite motif containing 63): score 0.30; CTD; 1 papers
- FBXO32 (F-box protein 32): score 0.30; CTD; 1 papers

Disease: Neurogenic Muscular Atrophy
UMLS: C0270948
